Organism: Homo sapiens
Source: Human Phenotype Ontology gene annotations

Genes with this phenotype in their diseases (2):
- DNAJB13 (DnaJ heat shock protein family (Hsp40) member B13): primary ciliary dyskinesia 34 (OMIM:617091, 2/2)
- DNAH9 (dynein axonemal heavy chain 9): ciliary dyskinesia, primary, 40 (OMIM:618300, 1/4)

Phenotype: Reduced respiratory ciliary beating frequency
An abnormal reduction in the number of beats per unit time of the respiratory cilia.
Identifier: HP:0033158
Synonyms: Dminished respiratory ciliary beat frequency
Parent terms: is a Abnormal respiratory motile cilium physiology
